Set: GOBP_PROTEIN_POLYUBIQUITINATION
Species: Homo sapiens
Database: MSigDB 2026.2.Hs, GO biological process
Description: protein polyubiquitination
Exact source: GO:0000209

Members (271):
AKTIP, AMBRA1, AMFR, ANAPC1, ANAPC10, ANAPC11, ANAPC13, ANAPC15, ANAPC16, ANAPC2, ANAPC4, ANAPC5, ANAPC7, AREL1, ARIH2, ARRDC4, ASB11, BARD1, BCL2, BFAR, BIRC2, BLMH, BRCA1, BTRC, C10orf90,
CBFB, CBL, CBLB, CDC16, CDC23, CDC26, CDC27, CDC34, CDKN2A, CEP63, CTNNB1, CUL1, CUL3, CUL4B, CUL5, DCAF15, DDA1, DDB2, DDX3X, DTL, DTX3L, DTX4, DZIP3, ERCC8, FBXL17,
FBXL7, FBXO28, FBXO38, FBXO4, FBXO7, FBXO9, FBXW11, FOXF2, FZR1, GABARAP, GPS2, HACE1, HAMP, HECTD2, HLTF, HUWE1, IFI27, IL17A, IL17B, IL17C, IL17F, IL17RA, IL17RB, IL17RC, IL17RE,
IL25, IP6K2, IRF2BP1, ITCH, KBTBD2, KBTBD6, KBTBD7, KCMF1, KCTD10, KLHL20, KLHL3, KLHL42, LNPEP, LRSAM1, MAGEL2, MARCHF1, MARCHF5, MARCHF6, MARCHF7, MARCHF8, MDM2, MID2, MIR138-1, MKRN1, MKRN2,
MKRN3, MUL1, MYCBP2, NBN, NEDD4, NEDD4L, NHLRC1, NHLRC3, NOD2, NPEPPS, NQO1, NT5C2, PARP10, PELI1, PELI2, PELI3, PEX10, PEX12, PIK3R1, PLAA, PPIA, PPIL2, PRAME, PRKN, PRPF19,
PTPN22, RBCK1, RBX1, RC3H1, RC3H2, RFFL, RIPK2, RMND5A, RNF114, RNF115, RNF123, RNF125, RNF126, RNF135, RNF14, RNF144A, RNF146, RNF152, RNF166, RNF167, RNF168, RNF170, RNF180, RNF183, RNF185,
RNF186, RNF187, RNF20, RNF213, RNF216, RNF220, RNF25, RNF26, RNF31, RNF34, RNF39, RNF4, RNF41, RNF5, RNF6, RNF7, RNF8, RUSC1, SASH1, SHARPIN, SHPRH, SKP1, SKP2, SMURF1, SPOP,
SPSB3, SPSB4, STK33, STUB1, SYVN1, TAF1, TCF25, THOP1, TMEM129, TNFAIP3, TNKS, TNKS2, TOPORS, TPP2, TRAF2, TRAF3IP2, TRAF6, TRAF7, TRIM10, TRIM2, TRIM21, TRIM22, TRIM25, TRIM26, TRIM27,
TRIM3, TRIM31, TRIM32, TRIM36, TRIM44, TRIM45, TRIM5, TRIM55, TRIM56, TRIM58, TRIM6, TRIM62, TRIM65, TRIM69, TRIM71, TRIM8, TRIP12, TTC3, TTC36, UBE2A, UBE2B, UBE2C, UBE2D1, UBE2D2, UBE2D3,
UBE2D4, UBE2E1, UBE2E2, UBE2E3, UBE2G1, UBE2G2, UBE2H, UBE2J1, UBE2J2, UBE2K, UBE2L3, UBE2L5, UBE2L6, UBE2N, UBE2NL, UBE2O, UBE2Q1, UBE2Q2, UBE2QL1, UBE2R2, UBE2S, UBE2T, UBE2U, UBE2V1, UBE2V2,
UBE2W, UBE3A, UBE3B, UBE3C, UBE3D, UBOX5, UBR2, UBR4, UBR5, WDR24, WDR77, WSB1, WSB2, WWP2, XIAP, ZFP91, ZNF598, ZNF738, ZNRF1, ZNRF2, ZSWIM2
